age related macular degeneration 11
Caenorhabditis elegans, Alliance of Genome Resources disease annotations

An age related macular degeneration conferred by variation in the CST3 gene on chromosome 20p11.

Identifier: DOID:0110023
Synonyms: ARMD11
Parent terms: is a age related macular degeneration
Evidence codes: IEA electronic annotation

Associated genes (3):
- cpi-1 (Cystatin cpi-1): implicated via orthology, IEA based on CST3 (Hsa)
- cpi-2 (Cystatin cpi-2): implicated via orthology, IEA based on CST3 (Hsa)
- K08B4.7 (Cystatin): implicated via orthology, IEA based on CST3 (Hsa)
